decreased anterior vermis size
Mus musculus, Mouse Genome Informatics, Mammalian Phenotype annotations of single-gene genotypes

smaller appearance of the narrow middle zone between the two hemispheres of the anterior lobe of the cerebellum

Identifier: MP:0000868
Synonyms: decreased size of anterior vermis; reduced anterior vermis size; small anterior vermis
Parent terms: is a abnormal cerebellum anterior vermis morphology

Genes whose perturbation gives this phenotype (2):
- En1 (engrailed 1): En1<tm1(Otx2)Wrst>/En1<+> PMID:10490025
- Fgf17 (fibroblast growth factor 17): Fgf17<tm1Dor>/Fgf17<tm1Dor> PMID:10751172
